# M1 microglial cell, Frontal cortex

Organism: Homo sapiens
Source: CellMarker 2.0
Tissue: Frontal cortex
Condition: normal

Marker genes (6):
- P2RY13 (purinergic receptor P2Y13): review (PMID 34223696)
- P2RY12 (purinergic receptor P2Y12): review (PMID 34223696)
- TYROBP (transmembrane immune signaling adaptor TYROBP): review (PMID 34223696)
- TREM2 (triggering receptor expressed on myeloid cells 2): review (PMID 34223696)
- CX3CR1 (C-X3-C motif chemokine receptor 1): review (PMID 34223696)
- CSF1R (colony stimulating factor 1 receptor): review (PMID 34223696)

Papers: Diversity of transcriptomic microglial phenotypes in aging and Alzheimer's disease. Alzheimer's & dementia : the journal of the Alzheimer's Association 2021 (PMID 34223696)
